Set: Thrombosis
Species: Homo sapiens
Database: Harmonizome dataset DisGeNET Gene-Disease Associations
Description: formation within a tissue or the vascular lumen of a thrombus, an aggregation of coagulated blood containing platelets, fibrin, and entrapped cellular elements (Mammalian Phenotype Ontology, MP_0005048)
Link: https://www.disgenet.org/browser/0/1/0/C0549289
Set type: disease
Association: gene-disease associations curated from genetic association studies
Measurement: genetic association by data aggregation from genome-wide association and other genetic association studies

Genes (39):
ANXA1 ANXA2 APLP2 APOE ASL CBS CFB COL4A1 COX8A CPB2 CYP2C9 ENO2 F10 F13A1 F2 F5 F7 GLA GPX3 HABP2 HPSE HSD17B6 IL6 ITGA2 JAK2
KLK3 LPA MTHFR PAEP PDE4D PLG PLIN1 PRKAR1A PROC PROS1 SERPINC1 SERPINE1 SH2B2 VEGFA
